Organism: Drosophila melanogaster
Source: FlyEnrichr library GO Biological Process GeneRIF Predicted zscore
Set type: genes predicted for the term from their co-expression with genes already linked to it

Genes (72):
- Ace (Acetylcholine esterase)
- Afti (Aftiphilin)
- anchor (anchor)
- bchs (blue cheese)
- beta-Spec (beta Spectrin)
- brp (bruchpilot)
- Bruce (BIR repeat containing ubiquitin-conjugating enzyme)
- CadN (Cadherin-N)
- Cadps (Calcium-dependent secretion activator)
- CaMKII (Calcium/calmodulin-dependent protein kinase II)
- CASK (CASK)
- Cds (CDP-diacylglycerol synthase)
- CenG1A (Centaurin gamma 1A)
- CG3632 (uncharacterized protein)
- comt (comatose)
- Cow (Carrier of Wingless)
- Dab (Disabled)
- Dap160 (Dynamin associated protein 160)
- dlg1 (discs large 1)
- drpr (draper)
- Dys (Dystrophin)
- ewg (erect wing)
- futsch (futsch)
- Hcs (Holocarboxylase synthetase)
- Hs3st-A (Heparan sulfate 3-O sulfotransferase-A)
- jar (jaguar)
- jvl (javelin-like)
- Kap3 (Kinesin associated protein 3)
- Khc-73 (Kinesin heavy chain 73)
- lap (like-AP180)
- Lar (Leukocyte-antigen-related-like)
- Lrrk (Leucine-rich repeat kinase)
- Mctp (Multiple C2 domain and transmembrane region protein)
- Mical (Molecule interacting with CasL)
- Nep3 (Neprilysin 3)
- Nf1 (Neurofibromin 1)
- Nrx-1 (Neurexin 1)
- nSyb (neuronal Synaptobrevin)
- nwk (nervous wreck)
- Oamb (Octopamine receptor in mushroom bodies)
- pan (pangolin)
- par-1 (par-1)
- Pcf11 (Pcf11 cleavage and polyadenylation factor subunit)
- Pde6 (Phosphodiesterase 6)
- Pkn (Protein kinase N)
- Plc21C (Phospholipase C at 21C)
- PlexA (Plexin A)
- PlexB (Plexin B)
- Rab3 (Rab3)
- Rbcn-3A (Rabconnectin-3A)
- rhea (rhea)
- RhoGEF3 (Rho guanine nucleotide exchange factor 3)
- scrib (scribble)
- sev (sevenless)
- Shal (Shaker cognate l)
- shi (shibire)
- shot (short stop)
- sick (sickie)
- slgA (sluggish A)
- stmA (stambha A)
- Syn (Synapsin)
- Syt1 (Synaptotagmin 1)
- Syt4 (Synaptotagmin 4)
- Ten-a (Tenascin accessory)
- ths (thisbe)
- Tnks (tankyrase)
- toc (toucan)
- trio (trio)
- unc-13 (unc-13)
- Wdr62 (WD repeat domain 62)
- wit (wishful thinking)
- wnd (wallenda)

Gene list: anterograde axonal transport (GO:0008089)
